# positive regulation of DNA biosynthetic process

Organism: Homo sapiens
Source: Gene Ontology annotations
Aspect: biological process
Evidence codes: IDA direct assay; IEA electronic annotation; IGI genetic interaction; IMP mutant phenotype; ISS sequence or structural similarity

Any process that activates or increases the frequency, rate or extent of DNA biosynthetic process.

Genes annotated directly (8):
- FGF2 (fibroblast growth factor 2): involved in, IDA (occurs in endothelial cell of umbilical vein) PMID:16774925; IGI with SMOC2 (occurs in endothelial cell of umbilical vein) PMID:16774925
- FGFR4 (fibroblast growth factor receptor 4): involved in, IMP PMID:21653700
- HGF (hepatocyte growth factor): involved in, IDA PMID:2531289
- PDGFB (platelet derived growth factor subunit B): involved in, IDA PMID:10644978; IDA PMID:10734101; IDA PMID:11788434; IDA PMID:17942966; 1 more
- PDGFRB (platelet derived growth factor receptor beta): involved in, ISS; IEA
- PRKD2 (protein kinase D2): involved in, ISS; IEA
- SMOC2 (SPARC related modular calcium binding 2): involved in, IDA (occurs in endothelial cell of umbilical vein) PMID:16774925; IGI with FGF2 (occurs in endothelial cell of umbilical vein) PMID:16774925; IGI with VEGFA (occurs in endothelial cell of umbilical vein) PMID:16774925
- VEGFA (vascular endothelial growth factor A): involved in, IDA (occurs in endothelial cell of umbilical vein) PMID:16774925; IGI with SMOC2 (occurs in endothelial cell of umbilical vein) PMID:16774925

Genes annotated directly: involved in, IEA (4):
- TNF (tumor necrosis factor)
- NOX4 (NADPH oxidase 4)
- HTR2A (5-hydroxytryptamine receptor 2A)
- CCNA2 (cyclin A2)

Further genes annotated to more specific terms (32):
ATM, ATR, CCT2, CCT3, CCT4, CCT5, CCT6A, CCT7, CCT8, CHTF18, CHTF8, CTNNB1, DKC1, DSCC1, FBXO4, HNRNPA1, HNRNPD, HSP90AA1, NAF1, PARN, POLG2, POT1, PTGES3, RFC2, RFC3,
RFC4, RFC5, TCP1, TNKS, TNKS2, USP1, WRAP53

Identifier: GO:2000573
Synonyms: positive regulation of DNA anabolism; positive regulation of DNA biosynthesis; positive regulation of DNA formation; positive regulation of DNA synthesis
Parent terms: is a positive regulation of macromolecule biosynthetic process; is a positive regulation of DNA metabolic process; is a regulation of DNA biosynthetic process
Regulates: positively regulates DNA biosynthetic process
Child terms with annotated genes: positive regulation of telomere maintenance via telomerase (23); positive regulation of DNA-directed DNA polymerase activity (8); positive regulation of error-prone translesion synthesis (1)
